Regulation of Hypoxia-inducible Factor (HIF) by oxygen
Homo sapiens, Harmonizome dataset Reactome Pathways

Link: http://www.reactome.org/PathwayBrowser/#/R-HSA-1234174
Set type: pathway
Association: protein-pathway associations from curated pathways
Measurement: association by literature curation

Genes (25):
- EGLN3 (egl-9 family hypoxia inducible factor 3)
- HIF1A (hypoxia inducible factor 1 subunit alpha)
- UBE2D3 (ubiquitin conjugating enzyme E2 D3)
- UBE2D1 (ubiquitin conjugating enzyme E2 D1)
- VHL (von Hippel-Lindau tumor suppressor)
- UBC (ubiquitin C)
- EPAS1 (endothelial PAS domain protein 1)
- EPO (erythropoietin)
- UBA52 (ubiquitin A-52 residue ribosomal protein fusion product 1)
- ARNT (aryl hydrocarbon receptor nuclear translocator)
- CA9 (carbonic anhydrase 9)
- EGLN1 (egl-9 family hypoxia inducible factor 1)
- ELOC (elongin C)
- EGLN2 (egl-9 family hypoxia inducible factor 2)
- RBX1 (ring-box 1)
- CUL2 (cullin 2)
- HIF3A (hypoxia inducible factor 3 subunit alpha)
- HIF1AN (hypoxia inducible factor 1 subunit alpha inhibitor)
- RPS27A (ribosomal protein S27a)
- VEGFA (vascular endothelial growth factor A)
- CREBBP (CREB binding lysine acetyltransferase)
- EP300 (EP300 lysine acetyltransferase)
- ELOB (elongin B)
- UBE2D2 (ubiquitin conjugating enzyme E2 D2)
- UBB (ubiquitin B)
